Phenotype GeneRIF
Organism: Danio rerio
Source: FishEnrichr
Each entry lists genes linked to the term through PubMed papers that mention both.

BMP signaling pathway: akt1, chrd, nr2f1a, vrtn, gdf6a, bmp2b
CoPA: vangl2, tbx16, scrib, ncstn, fzd3a
DNA damage checkpoint: 192346, ahctf1, gon4lb, ogg1, tp53
DNA demethylation: pou6f2, mbd4, tet3, ube2ia, 192346, unga, aicda, tet2
DNA hypomethylation: mbd4, cebpa, hsp90aa1.1, aicda, dnmt1, uhrf1
DNA methylation on cytosine: tet2, tet3, cebpa, uhrf1, hells, dnmt1
GABAergic neuron: nr4a2a, evx2, evx1, dlx1a, dlx5a, dlx2a, dlx6a
GABAergic neuron differentiation: nr4a2a, hes1, dlx5a, dlx6a, fezf2, fgf16
Meckel's cartilage: nfixa, gpc4, wnt5b, ewsr1a, dcaf7, wls, sox9a, wnt9a
ON-bipolar cell: celsr3, gja10b, nyx, gja9a, 192346
Purkinje cell layer corpus cerebelli: 192346, ntrk1, ntf3, ntrk3a, ntrk2b
RNA catabolic process: cbfb, dnd1, dcp2, eftud2, pnrc2, runx3, cnot7
Rohon-Beard neuron: dre-mir-137-1, dre-mir-137-2, mmp25b, 100885853, ctcf, pigk, runx1
S phase: lrh1, gspt1l, cdc6, fbl, nanog
Sertoli cell: dmrt1, bdnf, sox9a, amh, igf3, gsdf
T cell apoptotic process: e2f1, LOC110438496, tp53, dlst, ptenb, fam49a, ndrg1b, rb1
T cell migration: syk, zap70, etsrp, tal1
TORC1 signaling: rasa1a, tp53, ephb4a, apc, stk11, 192346, mtor, tsc2
UV sensitive photoreceptor cell: opn1sw2, rxrga, six7, rarab, opn5, gdf6a, tbx2b
Wnt protein secretion: frzb, gsk3ba, porcnl, sfrp1a, wnt8a, wls, wnt3
Wnt signaling pathway: wnt4, cxcl12a, foxi1, egfl7, snai1b
Wnt signaling pathway, planar cell polarity pathway: mcc, gpc4, vangl2, nherf1a, mcamb, hipk2, nkd1, wnt5b
actin binding: itga8, 192346, cdh2, pcdh15a, ppp1r12a, net1, macf1a
actin cytoskeleton organization: septin7b, myo1b, myo1ea, sipa1l3, myo1cb, myo18aa
actin filament organization: septin7b, erbb2, myo1b, sipa1l3, myo1cb, myo18aa
actin filament polymerization: prkci, mid1ip1l, cdh5, cttn, yap1, llgl2
adenohypophysis development: gata2a, fgf3, pomca, sox4b, foxe3, ghrl
adherens junction assembly: rap1gapa, cdh1, 192346, cdh2, cdh5, amotl2a
adherens junction maintenance: prkci, msna, cdh2, ctnna1, cdh5, sipa1l3, stx16
adherens junction organization: fn1a, cdh2, cdh5, prnpa, sipa1l3
adrenal gland development: fdx1, fdx1b, cyp11a1.2, brca2, cyp21a2, hsd3b, cyp11a1.1, nr5a1a
afferent neuron: sox3, sox2, noctb, cc2d2a, fgf4, rab8a, nocta
alpha-tubulin acetylation: diras1a, atat1, prdx1, diras1b, hdac6, bbip1
amacrine cell differentiation: nr4a2a, irx7, neurod1, tp53, ptf1a, cdk5r1b, chd5, vsx2
ammonium transport: ctbp2l, slc17a8, slc9a3.2, slc17a7a, 192346
angioblast cell differentiation: isl2a, nkx2-5, osr1, hey2, ncoa2, tal1, etsrp
animal organ senescence: atp6v0ca, esr1, esr2b, esr2a, terf2ip, rpl22, rpl22l1, spns1
anterior lateral line ganglion: stmn2b, dlx3b, cntn1a, foxi1, pitx3, prune2, gfi1ab
anterior lateral line placode: fgf8a, fgf3, pitx3, dlx3b, foxi1
anterior neural keel: nectin1a, hoxb1b, pcdh19, nectin1b, cdh7a
